Transcription factor: D (Dichaete)
Species: Drosophila melanogaster
Database: TFLink, small- and large-scale evidence

Targets (3):
ac, eve, sli
